Organism: Homo sapiens
Source: miEAA, miRWalk GO mature

microRNAs (34):
hsa-let-7b-5p, hsa-let-7e-5p, hsa-miR-1-3p, hsa-miR-101-3p, hsa-miR-103a-3p, hsa-miR-122-5p, hsa-miR-124-3p, hsa-miR-149-5p, hsa-miR-16-5p, hsa-miR-181a-2-3p, hsa-miR-186-5p, hsa-miR-18a-3p, hsa-miR-18a-5p, hsa-miR-193b-3p, hsa-miR-221-3p, hsa-miR-224-5p, hsa-miR-296-3p, hsa-miR-30b-5p, hsa-miR-30c-5p, hsa-miR-32-5p, hsa-miR-320a-3p, hsa-miR-324-3p, hsa-miR-324-5p, hsa-miR-331-3p, hsa-miR-33a-5p,
hsa-miR-361-5p, hsa-miR-423-3p, hsa-miR-484, hsa-miR-590-3p, hsa-miR-760, hsa-miR-877-3p, hsa-miR-92a-3p, hsa-miR-92b-3p, hsa-miR-98-5p

microRNA set: GO0042921 glucocorticoid receptor signaling pathway
